Gene list: ATF3_ENCODE
Species: Homo sapiens
Database: Enrichr library ENCODE and ChEA Consensus TFs from ChIP-X
Set type: target genes near binding peaks of a transcription factor in ChIP experiments

Genes (114):
NUP188 ABT1 LDAH ZFAND2A ATP6V1C1 EIF2S2 FLJ30679 THAP8 RANBP6 GATC C19orf47 RPL23 GTF2H3 VPS50 PPIG WDR4 NSMCE2 CCDC124 NEURL2 SUPV3L1 SPATA2L HPS5 BAX PPP2R3B RAD50
UQCC6 RAD23A RNF139 NOLC1 CCNT1 GLOD4 CACUL1 DDX51 C1orf35 ATP6V0D1 DNAJB12 SSNA1 TIMM13 LAMP1 NOC4L HNRNPH2 MRM3 GTF2H1 GLA EIF2B1 CATSPERD CCDC9 SLC35A5 CTSA CIAO3
SLC60A2 WDR62 CNOT1 METTL25 TMEM116 PLD3 SNAP29 EMC3 ATP6V1G1 SPNS1 BLOC1S1 FANCD2 VPS33A UBE2Q1 TRIAP1 NAPA LRRC37A3 AMDHD2 DCPH1 GET4 DVL2 GNPTG AP5Z1 RMND1 PABIR1
PTPN11 ATG3 OXNAD1 MTHFSD PDCD6IP DOLK ADI1 ILF3 CCDC59 ERP29 KDM4C AP2B1 WDR74 CIDECP1 G6PC3 TRMO BLOC1S1-RDH5 MARCHF8 GTPBP10 SNORA21 PWP1 SGTA WASHC5 CDK4 TSR3
LONP1 PFAS CTC1 CHLSN PI4KA SYNRG ANAPC2 DPH3 BDP1 NOL10 KLHL12 CLCN7 NFX1 HAUS5
